# fetal encasement syndrome

Organism: Rattus norvegicus
Source: Alliance of Genome Resources disease annotations
Evidence codes: IEA electronic annotation

A syndrome that has material basis in homozygous mutation in the CHUK gene on chromosome 10q24 and is characterized by multiple fetal malformations including defective face and seemingly absent limbs, which are bound to the trunk and encased under the skin.

Associated genes (1):
- Chuk (component of inhibitor of nuclear factor kappa B kinase complex): implicated via orthology, IEA based on CHUK (Hsa), Chuk (Mmu)

Identifier: DOID:0060647
Synonyms: cocoon syndrome
Parent terms: is a autosomal recessive disease; is a syndrome; is a Skin Abnormalities; is a Fetal Diseases; is a Congenital Limb Deformities; is a Craniofacial Abnormalities
